# Bothnian type palmoplantar keratoderma

Organism: Xenopus laevis
Source: Alliance of Genome Resources disease annotations
Evidence codes: IEA electronic annotation

A nonepidermolytic palmoplantar keratoderma characterized by a diffuse nonepidermolytic form of palmoplantar keratoderma where the affected areas take on a white, spongy appearance upon exposure to water that has material basis in heterozygous mutation in the AQP5 gene on chromosome 12q13.12.

Associated genes (2):
- aqp5.S (aquaporin 5 S homeolog): implicated via orthology, IEA based on AQP5 (Hsa)
- aqp5.L (aquaporin 5 L homeolog): implicated via orthology, IEA based on AQP5 (Hsa)

Identifier: DOID:0111707
Synonyms: Diffuse Palmoplantar Keratoderma, Bothnian Type; PPKB
Parent terms: is a nonepidermolytic palmoplantar keratoderma; is a autosomal dominant disease; is a Diffuse Palmoplantar Keratoderma
